hsa-miR-505-3p
Homo sapiens, DIANA-TarBase v9

Targets supported by CLASH (6):
- AK6 (adenylate kinase 6)
- DIP2C (DIP2 acetate--CoA ligase C (putative))
- DNAJB9 (DnaJ heat shock protein family (Hsp40) member B9)
- MKI67 (marker of proliferation Ki-67)
- PDE4DIP (phosphodiesterase 4D interacting protein)
- TPD52 (tumor protein D52)

Targets supported by CLASH, HITS-CLIP, qCLASH (1):
- RPLP0 (ribosomal protein lateral stalk subunit P0)

Targets supported by CLASH, PAR-CLIP (1):
NABP2

Targets supported by Chimeric fragments (8):
- TMX1 (thioredoxin related transmembrane protein 1)
- QKI (QKI, KH domain containing RNA binding)
- EEF1E1 (eukaryotic translation elongation factor 1 epsilon 1)
- NAP1L2 (nucleosome assembly protein 1 like 2)
- METTL2A (methyltransferase 2A, tRNA N3-cytidine)
- CEBPG (CCAAT enhancer binding protein gamma)
- SLC30A1 (solute carrier family 30 member 1)
- KLHL15 (kelch like family member 15)

Targets supported by Chimeric fragments, HITS-CLIP (3):
E2F5 FRS2 GID4

Targets supported by Chimeric fragments, HITS-CLIP, PAR-CLIP (1):
- IL6ST (interleukin 6 cytokine family signal transducer)

Targets supported by HITS-CLIP (640):
MCM6 TRAPPC8 ANK3 XRN1 FAM199X LRBA SPINDOC DPY19L4 CFAP47 SF3B1 NAV3 PTPRO APP ASPM HMGCS2 MOB3B IGFBP3 HERC1 RAB3GAP2 BSN QTMAN MAGED1 SOX4 THG1L LSG1
POLE2 DCAF10 THUMPD2 ENSG00000288699 BAG4 HYCC2 ZFYVE9 TMEM128 TNFRSF21 GABARAPL2 EIF4B GABRG2 CDH13 SCAF11 DDB1 BHLHE41 CYLD TARDBP BIRC6 SMIM14 PRDM10 SETD5 USP25 ZUP1 TIGD2
PAN3 RAN RINT1 VPS13C CBX1 THOC5 RBM12B RSPRY1 TRPM6 TCEAL4 TSNAX RBIS GDI2 KIAA0408 CLSTN1 RSC1A1 PRKDC EML6 GOLGA5 PLCG1 PCBP2 APMAP MORF4L1 RMP24 SYNRG
GAB1 C11orf87 SLC36A4 FAM135A CPEB3 UBE2R2 PPARGC1B SREK1 PASK SQLE B3GALT1 VLDLR DDI2 UGCG CAD RIC1 PIAS1 AK5 PRMT2IP MPDZ NAPG EIF2S3B UBLCP1 PPP4R1 ANGEL2
PIP4K2A FN1 FAM117B APPBP2 SBF2 PAPPA ADAR SLC38A1 DLG1 NET1 WARS2 MSH3 TMEM185A NCK1 FNDC3A LPP RAC1 RWDD2B PRKD3 MSI2 AP1S2 CRACD LRP12 NFKBIZ FRY
AMD1 SRGAP2 SPIN1 UNC119B ZNF354C MVK CHD6 RAPGEF2 ATP1A1 TBR1 TRIM2 CPEB2 TSC22D2 ATP6V1G1 TIGD7 CCSER2 SLC31A1 FRRS1L COG5 R3HDM2 APEX1 RASA2 EIF3CL STAG1 ZMIZ1
NF1 PARD6B ACVR2A USP10 SLITRK4 RICTOR ARHGAP23 RBM15B KIF1A TYW3 FLII CTNND2 NR1D2 ZNF366 SLC22A17 NEGR1 EDEM3 DBF4 ARF6 COASY CDK13 TASOR MYO18A KDM6A SLC30A7
RBM5 WDR44 INSIG2 APPL2 HADHA NUCKS1 PGA3 AGTPBP1 BICC1 UBN2 HFE SYNJ2 EIF5 ZBTB20 CEP97 ETFA CNOT1 TM9SF2 MOSPD2 PIK3C3 STT3B PALS1 NELL1 RALA SRSF10
GSTCD TOX PLK2 VAPA ZBTB18 LONRF2 MYO10 TMEM184C RNF41 HIPK1 NUP93 PTK2 RHOBTB1 R3HDM1 MAEA BUB3 VDAC2 ABAT TAGLN HSPD1 TSR2 ARK2N ARFGEF3 PICALM VCAM1
DST PTP4A2 ANKHD1-EIF4EBP3 HMGB3 MAGI1 CAPN7 CDC27 INAFM2 PLOD2 BTRC AATF EIF3E SLC20A1 SDHA ATG2A RALGAPA1 MTR TXNDC11 CCDC7 ZNFX1 PAFAH1B1 CHMP3 CDH2 RPIA LAMP1
MED14 ITGA2 MEF2C REV3L RYR2 CCDC126 ZBED8 NUP98 ELOVL6 CADPS2 CELF1 POP5 VKORC1L1 MYPN EIF2B3 EP300 EIF4G2 CBX5 NBEAL2 EIF2A SENP3-EIF4A1 RNF150 UPF1 CHD3 SMC2
NLGN4X MAP2K4 MELK UVRAG IPO9 ATP6V1D EXT1 NCKAP1 REEP1 FOXK2 MSH6 GDI1 CNIH1 RPS6KB1 SEPTIN11 LONP2 ENSG00000255330 GSR RBM12 CHD9 MEIS1 WDR26 GPCPD1 RPN2 NAP1L3
RNF13 PCCA HTT ANAPC11 ELL2 CRISPLD1 ALKBH3 ENSG00000286001 DDX20 GRIA2 YME1L1 NTM SETD2 ATP6V1E1 SV2A GID8 FAT3 GXYLT2 RNF14 FOXG1 MYBPC3 TTN PSMD4 SCRN1 OGA
RTKN2 ZNF385B DNAJC6 KLF7 ATP5PO LRIG2 LOC128125822 TTLL5 RNF103-CHMP3 ANKHD1 FBXO7 GIMAP6 BCL2L1 SMYD5 MAPK14 USP38 PPM1A ZDHHC20 SLC4A10 MRPS22 USP1 NLGN1 ZBED6 MINDY2 EIF1AD
CGGBP1 TIMP3 VPS29 RBMXL1 RIMS2 SLC35B3 SOX6 HMGA2 MOSPD1 BMPR2 BZW1 DUSP7 CDK12 KEAP1 HEPACAM2 TM2D2 NFAT5 ADCY2 CDH11 DMXL1 SLC61A1 ADGRB3 ARHGAP29 PAX6 SUZ12
YIPF3 FAT4 EPC1 GABRB3 CNST NYNRIN DSP ENSG00000285827 GPRASP2 VEZF1 ATG101 EP400 GLCE TRIQK ZNF609 SLC6A15 FASTKD3 UNC5D SEL1L3 KMT2A RO60 CHD2 CD200 PDE4B FUBP1
GARNL3 CCPG1 SALL1 LMNB1 EIF2AK4 CASP3 VPS13B ENTPD5 PNMA2 RCOR1 HSPBP1 XPOT SLC39A6 HS2ST1 UBE2Z SANBR SETBP1 TBCD NDUFAF7 ARIH1 YTHDC2 DYRK1A CANX FST HSPA4
BHLHE22 ENSG00000256206 TIMM17A ASCC2 ARFGAP3 USP47 SLC35A5 IGF1R BMAL1 CCND3 PTPRJ NRBP1 CDK19 MET GRM3 ENSG00000255872 OXR1 NSD1 BLTP3B TRIO NUP205 IPO7 PDGFRB INO80D NDRG3
CEP170 ESRP2 RNF128 PGM2L1 RAPGEF6 RELN PHLDB2 ANKFY1 EML4 CHUK PUM2 ENSG00000272772 ORC1 PREB FGL2 ABCC5 CPD AP1AR RBM27 SCG2 ELF2 THSD7B SLC35G2 WASHC2A PARVB
ANKMY2 SAMD4A TRPS1 HNRNPH3 RRP8 SEC63 BRD1 FLRT3 KCTD3 TOP3A PPP2R2A HECTD1 ADAM9 VMP1 RRM1 PRPF38A PIK3CA PPP2CA MAN1A1 PAPOLA GLS TMEM263 WWP1 CCT7 FMR1
LDHA LDB1 SPTBN1 UNC13C MTDH MTHFD2 PLAA SRRT PSMA1 ARRDC3 UBE2A COX7B ENSG00000273217 NSD3 C1S JAG2 SEC24B FER OSBPL1A MMADHC EIF4A3 ARHGEF7 KIF21A ABHD2 SFT2D2
HNRNPAB USP24 API5 RAD51C PTGES3 INTS2 RAB18 TUBA1A CTNNA2 DYNC1LI1 KLF9 STAU1 PBRM1 CREB1 HSD17B12 CNOT6 SHB CACNB4 UBA1 FZD5 DERL2 SPATA13 DUSP3 UBR1 ST8SIA2
TBC1D9 DOK4 ENSG00000286239 IBTK SEPHS2 SON ANKS1B IGFBP5 POLR3K WDR7 HIPK2 SNX14 PPP3CA EFNA5 ANXA5 NCOA6 EIF2S2 HECTD4 YBEY QSER1 ENSG00000258830 COL12A1 ANKIB1 CADPS GFPT1
TK1 NUAK2 CTR9 ANKRD13C ARHGAP32 HNRNPA2B1 DTX3L TTC28 TMED10 ASXL3 PEAK1 OPA1 SKP1 GPR68 CNOT8 FLNB YDJC PBX3 FZD3 LRP1B RUVBL1 VCP BACH2 TM7SF2 NRDC
SNRNP200 DYM UQCRC2 CPA2 TPR SMARCAL1 ARFGEF2 PDZD8 TMOD3 MTREX SF3A1 DHX38 TMEM65 DCHS1 RBM26 TBCC PRPF39 PTPRF EPN2 TNFSF10 RAB30 MED1 NEB SMAP1 MAT2B
SECISBP2L CIC MICAL2 BAP1 NRAP SPRYD4 ELOVL4 ATP6AP2 ATP8A2 TRIP12 FKTN PTP4A1 SOX5 CHD1 DNM1L

Targets supported by HITS-CLIP, PAR-CLIP (68):
- ACTR10 (actin related protein 10)
- ALDH18A1 (aldehyde dehydrogenase 18 family member A1)
- AMMECR1L (AMMECR1 like)
- AP2B1 (adaptor related protein complex 2 subunit beta 1)
- APLP2 (amyloid beta precursor like protein 2)
- CAPZB (capping actin protein of muscle Z-line subunit beta)
- CCNT1 (cyclin T1)
- CCT2 (chaperonin containing TCP1 subunit 2)
- CLTC (clathrin heavy chain)
- CSNK1A1 (casein kinase 1 alpha 1)
- DDX17 (DEAD-box helicase 17)
- DHX15 (DEAH-box helicase 15)
- DICER1 (dicer 1, ribonuclease III)
- DYNC1H1 (dynein cytoplasmic 1 heavy chain 1)
- EIF4A1 (eukaryotic translation initiation factor 4A1)
- EIF4A2 (eukaryotic translation initiation factor 4A2)
- ERAL1 (Era like 12S mitochondrial rRNA chaperone 1)
- FBL (fibrillarin rRNA 2'-O-methyltransferase)
- FBXO11 (F-box protein 11)
- G3BP1 (G3BP stress granule assembly factor 1)
- GLG1 (golgi glycoprotein 1)
- GOLGA4 (golgin A4)
- HDLBP (high density lipoprotein binding protein)
- HNRNPM (heterogeneous nuclear ribonucleoprotein M)
- IARS1 (isoleucyl-tRNA synthetase 1)
- IGF2R (insulin like growth factor 2 receptor)
- INSIG1 (insulin induced gene 1)
- KDM5B (lysine demethylase 5B)
- KIF3B (kinesin family member 3B)
- MAP1B (microtubule associated protein 1B)
- MAPK1 (mitogen-activated protein kinase 1)
- MAT2A (methionine adenosyltransferase 2A)
- MED13 (mediator complex subunit 13)
- MEF2D (myocyte enhancer factor 2D)
- MEIS2 (Meis homeobox 2)
- MYH10 (myosin heavy chain 10)
- NCK2 (NCK adaptor protein 2)
- NCOA3 (nuclear receptor coactivator 3)
- NFE2L2 (NFE2 like bZIP transcription factor 2)
- NFIX (nuclear factor I X)
- NFYA (nuclear transcription factor Y subunit alpha)
- NOTCH2 (notch receptor 2)
- NPAS2 (neuronal PAS domain protein 2)
- NRP1 (neuropilin 1)
- PDIA4 (protein disulfide isomerase family A member 4)
- PIP4K2B (phosphatidylinositol-5-phosphate 4-kinase type 2 beta)
- PKM (pyruvate kinase M1/2)
- PNN (pinin, desmosome associated protein)
- PRKAA1 (protein kinase AMP-activated catalytic subunit alpha 1)
- PRPF8 (pre-mRNA processing factor 8)
- PSME3 (proteasome activator subunit 3)
- RBM33 (RNA binding motif protein 33)
- RDH11 (retinol dehydrogenase 11)
- RNF103 (ring finger protein 103)
- RNF138 (ring finger protein 138)
- SAMD8 (sterile alpha motif domain containing 8)
- SCN1B (sodium voltage-gated channel beta subunit 1)
- TAGLN2 (transgelin 2)
- TCF7L2 (transcription factor 7 like 2)
- TMEM245 (transmembrane protein 245)
- TNRC6B (trinucleotide repeat containing adaptor 6B)
- TUBA1B (tubulin alpha 1b)
- TXN (thioredoxin)
- UBE2T (ubiquitin conjugating enzyme E2 T)
- USP54 (ubiquitin specific peptidase 54)
- USP9X (ubiquitin specific peptidase 9 X-linked)
- VHL (von Hippel-Lindau tumor suppressor)
- ZNF267 (zinc finger protein 267)

Targets supported by HITS-CLIP, PAR-CLIP, qCLASH (1):
HSPH1

Targets supported by HITS-CLIP, qCLASH (2):
DCUN1D1, RHPN2

Targets supported by PAR-CLIP (302):
PGK1, B4GALT1, DUSP12, PTBP1, AIMP2, TMX2, KRT10, APBA2, PELI1, PXN, ALAS1, PSME4, SEC11C, RABGAP1L, CBX3, NFIB, SMARCC2, BAG6, HLA-B, CBX6, FLNA, TTC27, ECE1, HP1BP3, TLN1,
MRPS18B, NOL6, RBPJ, MRPS23, NOL10, TPX2, MEX3C, AFF3, UQCR11, TOGARAM1, LRRC8A, HERPUD1, SRCAP, FBXW7, CLIC4, CRLF3, TPM3, MYO5A, USP36, GATAD2B, TSR1, NOAZFP, RND3, UGDH, GPN2,
RAB5B, LRRC8C, HNRNPA3, RPL23A, BOP1, HDGF, KLHL21, ATP5PF, SND1, MTUS1, STXBP1, NECTIN1, KLF13, TCHP, CALM1, POLR3A, KMT2D, TUBA1C, FBXW5, DLX1, EXTL3, ACTB, ZDHHC2, SAMTOR, SPINT2,
PITPNM3, LRRC58, PHF14, PPP1CC, PRKX, VAT1, ITPK1, CHMP4B, LRIF1, GABPB1, PRDM11, CEP44, UBR4, YEATS4, NDC1, TRAM1, EIF1AX, SP1, TMEM186, USP39, ACOT7, TTC5, CD46, NHSL1, FXR2,
NME1, CEP55, ACSL1, MAP3K3, SLC3A1, GNAS, NARS1, ALKBH5, TSHZ2, FITM2, ANKDD1A, HSP90AB1, KAT6A, MYH9, TLNRD1, ILF3, SPEN, SETD1B, RTN3, AARS1, KPNB1, TOR1AIP2, ULK1, MAP3K11, ATAD3A,
USP28, NAA15, PIGV, POLDIP2, NHSL3, BCL9L, CRTAP, PIK3R1, MXD4, CRTC3, SLC7A1, ZNF638, DAG1, KDM2A, AHNAK, PSMD2, PFKFB4, TOP2A, THBS1, ADRA1B, SYVN1, ATF5, ATP2A2, PRRC2C, KPNA2,
NRXN1, HAPSTR1, COA3, RAVER1, SUMO3, IGF2BP1, CKS2, SZRD1, CUL1, INPPL1, KDELR2, CDCA3, PHF2, FBXW11, XPO4, PSMA5, TRAF5, STT3A, AP3B1, GEMIN5, EMG1, PRKAB2, AKAP11, CXCR5, NECTIN2,
HDHD5, ERLIN1, NOL4L, GPR161, PSAP, SMG1, LPCAT1, ITPR3, TUBG1, RRP36, ZYX, ITGB1, DHCR24, PRPF3, MRFAP1, TMEM59, SRSF1, GSPT1, ASH1L, SCAMP4, MYB, SERINC2, RPRD1B, EI24, UBR5,
ARL6IP1, SYNE1, PRKCSH, HSP90AA1, H2AZ1, RPL7L1, CCNE2, FCF1, CACNA2D4, ENO1, NID1, LTAP1, GNB1, RPL11, ENHO, EIF3C, GSE1, UBXN7, TXNDC5, OGG1, OPTN, HSP90B1, BNIP3L, FAT2, U2AF2,
LARP1, SLC71A1, GSKIP, EDA2R, THSD4, FOCAD, PFKM, FKBP8, EEF2, FRS3, EDRF1, ILF2, EIF4G1, ERC1, CAVIN1, PPP1R8, IL1B, LOC112694756, EZR, RIPK4, OCIAD1, MYBL2, COG2, HM13, OR1L3,
HAUS2, PI4KB, CACNA1D, ST3GAL6, H1-4, ANKH, SMG7, THUMPD1, OXSR1, IDH2, USP46, POLR1B, PYGO2, ZNF496, PIGO, CCNE1, ANKRD11, PARP1, MCU, WNT7B, ENSG00000254692, GCN1, PPP3R1, VARS1, TFDP1,
YTHDF1, KIRREL1, PJA2, EXPH5, TNPO1, EGR2, MBD5, IPPK, PPP6R1, MRPL3, PLEKHG2, FOXN2, EDC4, FNBP1, ST14, ACTBL2, SESN3, FADS1, UBE4A, MRPL11, DGCR2, ZC3H4, MECP2, H4C12, UBE2D3,
VBP1, ATP5F1A

Targets supported by PAR-CLIP, qCLASH (2):
- MYCBP2 (MYC binding protein 2)
- NUFIP2 (nuclear FMR1 interacting protein 2)

Targets supported by qCLASH (9):
DUT HHIP MCPH1 NHS RGPD5 UQCRC1 WDR77 WEE1 YAP1
